microRNA set: Trove2
Species: Mus musculus
Database: miEAA, miRTarBase mature

microRNAs (6):
- mmu-miR-1199-5p
- mmu-miR-129-5p
- mmu-miR-298-5p
- mmu-miR-301b-3p
- mmu-miR-344g-3p
- mmu-miR-709
